GO term: base-excision repair, AP site formation via deaminated base removal
Species: Pseudomonas aeruginosa PAO1
Database: Gene Ontology annotations
Description: A base-excision repair, AP site formation process occurring via excision of a deaminated base.
Identifier: GO:0097510
Parent terms: is a base-excision repair, AP site formation
Aspect: biological process
Evidence codes: IBA biological aspect of ancestor

Genes annotated directly (1):
- ung (uracil-DNA glycosylase): involved in, IBA
